Bardet-Biedl syndrome 4
Drosophila melanogaster, Alliance of Genome Resources disease annotations

A Bardet-Biedl syndrome that has material basis in homozygous mutation in the BBS4 gene on chromosome 15q24.

Identifier: DOID:0110126
Synonyms: BBS4; BBS4-related condition
Parent terms: is a Bardet-Biedl syndrome
Evidence codes: IEA electronic annotation

Associated genes (1):
- BBS4 (Bardet-Biedl syndrome 4): implicated via orthology, IEA based on BBS4 (Hsa), Bbs4 (Mmu)
